Module: TBA (M104)
Species: Homo sapiens
Database: Blood transcription modules (Li and others, 2014)

Genes (10):
- MLLT3 (MLLT3 super elongation complex subunit)
- ZNF423 (zinc finger protein 423)
- GNAZ (G protein subunit alpha z)
- FSTL1 (follistatin like 1)
- CRIM1 (cysteine rich transmembrane BMP regulator 1)
- JUP (junction plakoglobin)
- PDGFRA (platelet derived growth factor receptor alpha)
- PF4 (platelet factor 4)
- MGLL (monoglyceride lipase)
- MEF2C (myocyte enhancer factor 2C)
